molting cycle
Caenorhabditis elegans, Gene Ontology annotations

The periodic casting off and regeneration of an outer covering of cuticle, feathers, hair, horns, skin, etc.

Identifier: GO:0042303
Parent terms: is a multicellular organismal process
Child terms with annotated genes: molting cycle, collagen and cuticulin-based cuticle (105); molting cycle process (17)
Aspect: biological process
Evidence codes: IEA electronic annotation; IMP mutant phenotype

Genes annotated directly (5):
- bli-3 (Dual oxidase 1): involved in, IEA
- duox-2 (NAD(P)H oxidase (H2O2-forming)): involved in, IEA
- nekl-2 (Serine/threonine-protein kinase nekl-2): involved in, IMP (happens during WBls:0000027) PMID:25523392
- nekl-3 (Serine/threonine-protein kinase nekl-3): involved in, IMP (happens during WBls:0000027) PMID:25523392
- skp-1 (mammalian SKIP (Ski interacting protein) homolog): involved in, IMP PMID:12084813

Further genes annotated to more specific terms (105):
- acn-1 (Inactive angiotensin-converting enzyme-related protein)
- apl-1 (Amyloid-beta-like protein)
- bed-3 (Zinc finger BED domain-containing protein 3)
- bli-1 (Cuticle collagen bli-1)
- bli-5 (Kunitz-type protein bli-5)
- bli-6 (Nematode cuticle collagen N-terminal domain-containing protein)
- col-19 (Cuticle collagen 19)
- cpz-1 (Cathepsin Z-1)
- daf-6 (SSD domain-containing protein)
- dpy-10 (Cuticle collagen dpy-10)
- dpy-11 (Thioredoxin-related transmembrane protein 1)
- dpy-13 (Cuticle collagen dpy-13)
- dpy-17 (Cuticle collagen dpy-17)
- dpy-18 (Prolyl 4-hydroxylase subunit alpha-1)
- dpy-2 (Cuticle collagen dpy-2)
- dpy-3 (Nematode cuticle collagen N-terminal domain-containing protein)
- dpy-31 (Zinc metalloproteinase dpy-31)
- dpy-4 (Nematode cuticle collagen N-terminal domain-containing protein)
- dpy-5 (Cuticle collagen dpy-5)
- dpy-7 (Cuticle collagen dpy-7)
- dpy-8 (Nematode cuticle collagen N-terminal domain-containing protein)
- dre-1 (F-box domain-containing protein;F-box protein dre-1)
- grh-1 (GRHL1/CP2 C-terminal domain-containing protein;Grainyhead-like protein 1 homolog;Grh/CP2 DB domain-containing protein)
- gsr-1 (Glutathione reductase, mitochondrial)
- hch-1 (Zinc metalloproteinase nas-34)
- imp-2 (Intramembrane protease 2)
- let-767 (Very-long-chain 3-oxooacyl-coA reductase let-767)
- lin-29 (C2H2-type domain-containing protein;Zinc finger transcription factor lin-29)
- lrp-1 (Low-density lipoprotein receptor-related protein)
- mab-10 (NAB transcription cofactor mab-10)
- mlt-10 (Molting protein mlt-10)
- mlt-11 (Papilin)
- mlt-2 (ANK_REP_REGION domain-containing protein)
- mlt-3 (SAM domain-containing protein)
- mlt-4 (ANK_REP_REGION domain-containing protein)
- mlt-7 (Peroxidase mlt-7 light chain)
- myrf-1 (Myelin regulatory factor homolog 1, N-terminal)
- nas-16 (Zinc metalloproteinase nas-16)
- nas-17 (Zinc metalloproteinase nas-17)
- nas-18 (Zinc metalloproteinase nas-18)
- nas-19 (Zinc metalloproteinase nas-19)
- nas-20 (Zinc metalloproteinase nas-20)
- nas-21 (Zinc metalloproteinase-like protein nas-21)
- nas-22 (Zinc metalloproteinase nas-22)
- nas-24 (Zinc metalloproteinase nas-24)
- nas-25 (Zinc metalloproteinase nas-25)
- nas-27 (Zinc metalloproteinase nas-27)
- nas-28 (Zinc metalloproteinase nas-28)
- nas-29 (Zinc metalloproteinase nas-29)
- nas-30 (Zinc metalloproteinase nas-30)
- nas-31 (Zinc metalloproteinase nas-31)
- nas-32 (Zinc metalloproteinase nas-32)
- nas-33 (Zinc metalloproteinase nas-33)
- nas-36 (Zinc metalloproteinase nas-36)
- nas-37 (Zinc metalloproteinase nas-37)
- nas-38 (Zinc metalloproteinase nas-38)
- nhr-23 (Nuclear hormone receptor family member nhr-23)
- nhr-25 (Nuclear hormone receptor family member nhr-25)
- noah-1 (uncharacterized protein)
- noah-2 (PAN domain protein)
- pan-1 (P-granule-associated novel protein 1)
- ptc-1 (Protein patched homolog 1;SSD domain-containing protein)
- ptc-3 (Protein patched homolog 3)
- ptr-1 (SSD domain-containing protein)
- ptr-10 (SSD domain-containing protein)
- ptr-11 (SSD domain-containing protein)
- ptr-12 (SSD domain-containing protein)
- ptr-13 (SSD domain-containing protein)
- ptr-14 (SSD domain-containing protein)
- ptr-15 (SSD domain-containing protein)
- ptr-16 (SSD domain-containing protein)
- ptr-17 (SSD domain-containing protein)
- ptr-18 (Patched-related protein 18)
- ptr-19 (SSD domain-containing protein)
- ptr-2 (SSD domain-containing protein)
- ptr-20 (SSD domain-containing protein)
- ptr-21 (SSD domain-containing protein)
- ptr-22 (SSD domain-containing protein)
- ptr-23 (SSD domain-containing protein)
- ptr-24 (SSD domain-containing protein)
- ptr-25 (SSD domain-containing protein)
- ptr-3 (SSD domain-containing protein)
- ptr-4 (SSD domain-containing protein)
- ptr-5 (SSD domain-containing protein)
- ptr-6 (SSD domain-containing protein)
- ptr-8 (SSD domain-containing protein)
- ptr-9 (Patched-related protein 9)
- pxf-1 (Rap guanine nucleotide exchange factor;Rap guanine nucleotide exchange factor 2)
- qua-1 (Protein qua-1)
- rabn-5 (FYVE-type domain-containing protein)
- rbd-1 (RRM domain-containing protein)
- rme-6 (Receptor-mediated endocytosis protein 6)
- rnf-5 (E3 ubiquitin ligase rnf-5;RING finger protein 5;RING-type E3 ubiquitin transferase)
- rol-6 (Cuticle collagen rol-6)
- sqt-1 (Cuticle collagen sqt-1)
- sqt-2 (Nematode cuticle collagen N-terminal domain-containing protein)
- sqt-3 (Collagen triple helix repeat protein;Cuticle collagen 1)
- toh-1 (Zinc metalloproteinase nas-26)
- tpst-1 (Protein-tyrosine sulfotransferase A)
- trpp-3 (Trafficking protein particle complex subunit 3 homolog)
- trxr-1 (Thioredoxin reductase 1;thioredoxin-disulfide reductase)
- tsp-15 (Tetraspanin-15)
- unc-104 (Kinesin-like protein unc-104)
- vps-34 (Phosphatidylinositol 3-kinase catalytic subunit type 3)
- zmp-2 (Matrix metalloproteinase-B)
